spermatogenic failure 61
Rattus norvegicus, Rat Genome Database disease ontology annotations

A spermatogenic failure that is characterized by male infertility due to nonobstructive azoospermia with complete meiotic arrest at the primary spermatocyte stage that has material basis in homozygous or compound heterozygous mutation in the STAG3 gene on chromosome 7q22.1.

Identifier: DOID:0112350
Synonyms: SPGF61
Parent terms: is a autosomal recessive disease; is a spermatogenic failure; is a azoospermia
Evidence codes: ISO sequence orthology

Genes annotated directly (1):
- Stag3 (STAG3 cohesin complex component): ISO from OMIM; ISO from ClinVar PMID:25741868
